ASB16-AS1 (Homo sapiens): relations recorded in curated interaction databases

ASB16-AS1 interacts with HNRNPH1 (BioGRID) [PMID 26760575]; NXF1 (BioGRID) [PMID 22658674]; SHBG (BioGRID/HPRD) [PMID 15862967].